Organism: Homo sapiens
Source: Enrichr library Orphanet Augmented 2021
Set type: genes associated with a disease
Resource: http://www.orphadata.org/

Genes (101):
ZBTB9, TMEM147, MOSPD3, PKM, XAB2, WDR54, MRPS2, SCAMP3, KCTD17, MON1A, C8orf58, ATP13A1, CHCHD6, WDR18, SARS2, REEP4, ATP13A2, SNAPC2, PIAS3, TSPAN17, GYS1, RCE1, MAPK7, PRAF2, CDPF1,
NOC4L, ZNRD2, CLPTM1, ARHGDIA, SLC52A2, CASTOR1, RABGGTA, ZNF628, THAP8, THAP4, FLYWCH2, CDK5, NCDN, DOHH, NCLN, PUSL1, ERAL1, DRAP1, MED27, PIGT, KLC2, KPTN, SAMD10, RNF26, PEMT,
SMYD5, UBTD1, SIRT6, LPCAT4, TMEM161A, TAF6, JMJD7, SLC35B2, ACD, B3GAT3, ZNF574, MRPL38, GPS1, PORCN, SRM, HSPBP1, IGSF8, GTF2H4, HRAS, SLC39A13, FTSJ1, MPV17L2, ZNF408, MYDGF, FBXL6,
SLC75A1, MUL1, KLHL17, DVL2, RRP9, RNF25, DOLK, GIT1, PEX14, ZFPL1, HSF1, RPUSD1, LMF2, MEN1, SGTA, RANGRF, MLF2, CPLANE2, NAA80, ZBTB45, TMEM184B, C11orf68, RPP21, ELK1, CTU2,
SLC25A22

Gene set: Focal dermal hypoplasia ORPHA:2092
